GO term: NAD+-protein-lysine ADP-ribosyltransferase activity
Species: Canis lupus familiaris
Database: Gene Ontology annotations
Description: Catalysis of the reaction: L-lysyl-[protein] + NAD+ = H+ + N(6)-(ADP-D-ribosyl)-L-lysyl-[protein] + nicotinamide.
Identifier: GO:0140804
Parent terms: is a NAD+-protein mono-ADP-ribosyltransferase activity
Aspect: molecular function
Evidence codes: IEA electronic annotation

Genes annotated directly (2):
- PARP3 (poly(ADP-ribose) polymerase family member 3): enables, IEA
- PARP16 (poly(ADP-ribose) polymerase family member 16): enables, IEA
